# morphogenesis of an epithelium (GO:0002009)

Organism: Drosophila melanogaster
Source: FlyEnrichr library GO Biological Process 2018
Set type: genes annotated to a Gene Ontology biological process

Genes (65):
hpo, shi, Grasp65, dysf, 18w, smo, sqa, Tollo, nullo, scrib, Mtl, Rok, sdt, cno, dlg1, dlt, brn, hh, Egfr, Inx2, aPKC, prc, l(2)gl, tal-3A, baz,
tal-AA, fog, pk, Rab23, blot, N, Abl, kuk, jar, Moe, ed, tal-2A, dsh, shg, Lac, fand, Patj, Vang, fz, stan, barr, btsz, Drak, thr, yki,
raw, tio, RhoGEF2, CG17211, Eip63E, tal-1A, Dad, tsh, wal, zip, egh, tnc, Rac2, Toll-6, par-6
